Gene list: TG(22:1(13Z)/20:4(8Z,11Z,14Z,17Z)/22:4(7Z,10Z,13Z,16Z))
Species: Homo sapiens
Database: Harmonizome dataset HMDB Metabolites of Enzymes
Link: http://www.hmdb.ca/metabolites/HMDB51841
Set type: metabolite
Association: protein-metabolite associations by manual literature curation
Measurement: association by literature curation

Genes (34):
- APOA1 (apolipoprotein A1)
- APOA4 (apolipoprotein A4)
- APOA5 (apolipoprotein A5)
- APOB (apolipoprotein B)
- APOC3 (apolipoprotein C3)
- APOE (apolipoprotein E)
- CD36 (CD36 molecule (CD36 blood group))
- CEL (carboxyl ester lipase)
- CES1 (carboxylesterase 1)
- CETP (cholesteryl ester transfer protein)
- CPT1A (carnitine palmitoyltransferase 1A)
- CPT1B (carnitine palmitoyltransferase 1B)
- CPT2 (carnitine palmitoyltransferase 2)
- DGAT1 (diacylglycerol O-acyltransferase 1)
- DGAT2 (diacylglycerol O-acyltransferase 2)
- LIPA (lipase A, lysosomal acid type)
- LIPC (lipase C, hepatic type)
- LIPE (lipase E, hormone sensitive type)
- LIPF (lipase F, gastric type)
- LIPG (lipase G, endothelial type)
- LPL (lipoprotein lipase)
- MGLL (monoglyceride lipase)
- MOGAT1 (monoacylglycerol O-acyltransferase 1)
- MOGAT2 (monoacylglycerol O-acyltransferase 2)
- MOGAT3 (monoacylglycerol O-acyltransferase 3)
- MTTP (microsomal triglyceride transfer protein)
- P4HB (prolyl 4-hydroxylase subunit beta)
- PLB1 (phospholipase B1)
- PNLIP (pancreatic lipase)
- PNLIPRP1 (pancreatic lipase related protein 1)
- PNLIPRP2 (pancreatic lipase related protein 2 (gene/pseudogene))
- PNPLA3 (patatin like domain 3, 1-acylglycerol-3-phosphate O-acyltransferase)
- PNPLA4 (patatin like domain 4, phospholipase and triacylglycerol lipase)
- SLC27A1 (solute carrier family 27 member 1)
